Gene set: MP_ABNORMAL_THYROID_FOLLICLE_MORPHOLOGY
Species: Mus musculus
Database: MSigDB 2026.2.Mm, Mammalian Phenotype Ontology
Description: any structural anomaly of the small spherical vesicular components of the thyroid gland that are lined with epithelium and contain a colloid substance that both serves as a reservoir of materials for thyroid hormone production and stores thyroid hormones
Exact source: MP:0004696

Members (23):
- Abca5 (ATP-binding cassette, sub-family A member 5)
- Ap1g1 (adaptor protein complex AP-1, gamma 1 subunit)
- Atcay (ATCAY kinesin light chain interacting caytaxin)
- Cav1 (caveolin 1, caveolae protein)
- Cga (glycoprotein hormones, alpha subunit)
- Duox2 (dual oxidase 2)
- Fas (Fas cell surface death receptor)
- Lhx3 (LIM homeobox protein 3)
- Manba (mannosidase, beta A, lysosomal)
- Marveld2 (MARVEL (membrane-associating) domain containing 2)
- Nkx2-1 (NK2 homeobox 1)
- Pax8 (paired box 8)
- Pten (phosphatase and tensin homolog)
- Runx2 (runt related transcription factor 2)
- Slc26a4 (solute carrier family 26, member 4)
- Slc26a7 (solute carrier family 26, member 7)
- Slc30a10 (solute carrier family 30, member 10)
- Tg (thyroglobulin)
- Thra (thyroid hormone receptor alpha)
- Thrb (thyroid hormone receptor beta)
- Tpo (thyroid peroxidase)
- Tshr (thyroid stimulating hormone receptor)
- Wfs1 (wolframin ER transmembrane glycoprotein)
